# PMC2700095__F10

Organism: Homo sapiens
Source: Harmonizome dataset PFOCR Pathway Figure Associations 2024
Set type: pathway
Association: protein-pathway associations extracted from figures in published literature
Measurement: association by literature curation

Alternative kinetic model incorporating unknown transcription factor (TFx) activation by Eda/Edar signaling (Pathway Figure Optical Character Recognition, )

Genes (11):
TGFA, FGF8, RELA, EDARADD, EDAR, EGF, EDA, TRAF6, TRAF2, EGFR, SHH

Study: PMC2700095
Link: https://pfocr.wikipathways.org/figures/PMC2700095__F10.html
